congenital disorder of glycosylation If
Homo sapiens, Alliance of Genome Resources disease annotations

A congenital disorder of glycosylation I that is characterized by psychomotor delay, seizures, failure to thrive, and cutaneous and ocular anomalies and has material basis in homozygous or compound heterozygous mutation in the MPDU1 gene on chromosome 17p13.

Identifier: DOID:0080558
Synonyms: CDG1F; CDG If; CDGIf; congenital disorder of glycosylation 1f; congenital disorder of glycosylation type 1F; congenital disorder of glycosylation, type IF
Parent terms: is a congenital disorder of glycosylation type I; is a autosomal recessive disease
Evidence codes: IAGP association of genotype and phenotype

Associated genes (1):
- MPDU1 (mannose-P-dolichol utilization defect 1): implicated, IAGP
